Organism: Mus musculus
Source: Enrichr library MGI Mammalian Phenotype Level 4 2024
Set type: genes associated with a phenotype
Resource: http://www.informatics.jax.org/

Genes (25):
- Ptger1 (prostaglandin E receptor 1 (subtype EP1))
- Phospho1 (phosphatase, orphan 1)
- Trib2 (tribbles pseudokinase 2)
- Alkal2 (ALK and LTK ligand 2)
- Myc (Myc proto-oncogene, bHLH transcription factor)
- Mmp17 (matrix metallopeptidase 17)
- Opn3 (opsin 3)
- Drd2 (dopamine receptor D2)
- Myh1 (myosin, heavy polypeptide 1, skeletal muscle, adult)
- Trim37 (tripartite motif-containing 37)
- Gabra5 (gamma-aminobutyric acid type A receptor subunit alpha 5)
- Phgdh (3-phosphoglycerate dehydrogenase)
- Aplnr (apelin receptor)
- Trpv1 (transient receptor potential cation channel, subfamily V, member 1)
- Bnc2 (basonuclin zinc finger protein 2)
- Tm4sf5 (transmembrane 4 superfamily member 5)
- Brs3 (bombesin-like receptor 3)
- Arhgap17 (Rho GTPase activating protein 17)
- Hnf4g (hepatocyte nuclear factor 4, gamma)
- Dnajc30 (DnaJ heat shock protein family (Hsp40) member C30)
- Cisd2 (CDGSH iron sulfur domain 2)
- Stub1 (STIP1 homology and U-Box containing protein 1)
- Trpv4 (transient receptor potential cation channel, subfamily V, member 4)
- Cyp11b1 (cytochrome P450, family 11, subfamily b, polypeptide 1)
- Adm (adrenomedullin)

Set: Decreased Fluid Intake MP:0011942
